Organism: Mus musculus
Source: Alliance of Genome Resources curated wild-type expression
Aspect: anatomical structure

Genes expressed here (20):
- Akr1c6 (aldo-keto reductase family 1, member C6): (TS23, RNA in situ) PMID:21267068
- Aldh1a1 (aldehyde dehydrogenase family 1, subfamily A1): (TS26, RNA in situ) PMID:15161092
- Aldh1a2 (aldehyde dehydrogenase family 1, subfamily A2): (TS26, RNA in situ) PMID:15161092
- Aldh1a3 (aldehyde dehydrogenase family 1, subfamily A3): (TS26, RNA in situ) PMID:15161092
- Alk (anaplastic lymphoma kinase): (TS21, RNA in situ) PMID:16458083
- BC006965 (cDNA sequence BC006965): (TS23, RNA in situ) PMID:21267068
- Bmp2 (bone morphogenetic protein 2): (TS21, RNA in situ) PMID:22705977
- Bmp4 (bone morphogenetic protein 4): (TS23, RNA in situ) PMID:9547240; (TS22, RNA in situ) PMID:9547240; 1 more
- Cyp26b1 (cytochrome P450, family 26, subfamily b, polypeptide 1): (TS26, RNA in situ) PMID:15161092
- Dlx5 (distal-less homeobox 5): (TS21, knock-in reporter) PMID:12142028
- Fgf10 (fibroblast growth factor 10): (TS21, RNA in situ) PMID:22705977
- Fgf16 (fibroblast growth factor 16): (TS22, RNA in situ) PMID:18773497
- Gfi1 (growth factor independent 1 transcription repressor): (TS27, knock-in reporter) PMID:31077553
- Hmx3 (H6 homeobox 3): (TS23, RNA in situ) PMID:8541222
- Krt18 (keratin 18): (TS23, RNA in situ) PMID:21267068
- Lfng (LFNG O-fucosylpeptide 3-beta-N-acetylglucosaminyltransferase): (TS22, RNA in situ) PMID:9547240; (TS21, RNA in situ) PMID:9547240
- Mir182 (microRNA 182): (TS24, RNA in situ) PMID:21360794
- Mir183 (microRNA 183): (TS28, RNA in situ) PMID:21360794
- Tgfb2 (transforming growth factor, beta 2): (TS25, RNA in situ) PMID:15031101; (TS21, RNA in situ) PMID:15031101; 1 more
- Vsnl1 (visinin-like 1): (TS21, immunohistochemistry) PMID:22138150; (TS21, RNA in situ) PMID:22138150

Further genes annotated to more specific terms (6):
- Hmx2 (H6 homeobox 2)
- Zbtb11 (zinc finger and BTB domain containing 11)
- Myo6 (myosin VI)
- Ephb2 (Eph receptor B2)
- Lhx3 (LIM homeobox protein 3)
- Bcl2l1 (BCL2-like 1)

Structure: lateral semicircular canal
Identifier: EMAPA:17821
Parent terms: is a osseus semicircular canal; part of utricle
Child terms with annotated genes: lateral semicircular canal epithelium (10)
